Gene set: TG(24:0/20:2n6/22:4(7Z,10Z,13Z,16Z))
Species: Homo sapiens
Database: Harmonizome dataset HMDB Metabolites of Enzymes
Link: http://www.hmdb.ca/metabolites/HMDB47428
Set type: metabolite
Association: protein-metabolite associations by manual literature curation
Measurement: association by literature curation

Genes (34):
CEL, P4HB, LPL, PNLIPRP1, PNPLA3, APOC3, PNPLA4, APOA5, LIPF, CPT1B, CPT1A, CD36, PNLIPRP2, CES1, CPT2, DGAT2, CETP, PLB1, PNLIP, SLC27A1, APOB, DGAT1, APOA1, LIPC, LIPE,
MOGAT3, LIPA, LIPG, APOE, MOGAT1, MGLL, MOGAT2, APOA4, MTTP
